GO term: [2Fe-2S] cluster assembly
Species: Arabidopsis thaliana
Database: Gene Ontology annotations
Description: The incorporation of two iron atoms and two sulfur atoms into an iron-sulfur cluster.
Identifier: GO:0044571
Synonyms: 2Fe-2S cluster assembly
Parent terms: is a iron-sulfur cluster assembly
Aspect: biological process
Evidence codes: IBA biological aspect of ancestor; IEA electronic annotation

Genes annotated directly (2):
- AT5G06410 (DNAJ heat shock N-terminal domain-containing protein): involved in, IEA; IBA
- NFS1 (nitrogen fixation S (NIFS)-like 1): involved in, IEA
